Organism: Danio rerio
Source: Alliance of Genome Resources disease annotations
Evidence codes: IEA electronic annotation

Associated genes (1):
- ercc5 (ERCC excision repair 5, endonuclease): implicated via orthology, IEA based on ERCC5 (Hsa)

Disease: cerebrooculofacioskeletal syndrome 3
A cerebrooculofacioskeletal syndrome that has material basis in homozygous mutation in the ERCC5 gene on chromosome 13q33.
Identifier: DOID:0080913
Synonyms: COFS3
Parent terms: is a cerebrooculofacioskeletal syndrome
